# Anonychia

Organism: Homo sapiens
Source: Harmonizome dataset DisGeNET Gene-Disease Associations
Set type: disease
Association: gene-disease associations curated from genetic association studies
Measurement: genetic association by data aggregation from genome-wide association and other genetic association studies

Aplasia of the nail. (Human Phenotype Ontology, HP_0001798)

Genes (30):
- ACTG2 (actin gamma 2, smooth muscle)
- ARID1B (AT-rich interaction domain 1B)
- ATP6V1B2 (ATPase H+ transporting V1 subunit B2)
- COL17A1 (collagen type XVII alpha 1 chain)
- COL2A1 (collagen type II alpha 1 chain)
- DSP (desmoplakin)
- GRHL2 (grainyhead like transcription factor 2)
- HOXA13 (homeobox A13)
- ITGA6 (integrin subunit alpha 6)
- ITGB4 (integrin subunit beta 4)
- JUP (junction plakoglobin)
- KRT16 (keratin 16)
- KRT17 (keratin 17)
- KRT6A (keratin 6A)
- KRT6B (keratin 6B)
- LAMA3 (laminin subunit alpha 3)
- LAMB3 (laminin subunit beta 3)
- LAMC2 (laminin subunit gamma 2)
- LMX1B (LIM homeobox transcription factor 1 beta)
- NOG (noggin)
- PLEC (plectin)
- RIPK4 (receptor interacting serine/threonine kinase 4)
- ROR2 (ROR family WNT receptor 2)
- RSPO4 (R-spondin 4)
- SOX9 (SRY-box transcription factor 9)
- TBC1D24 (TBC1 domain family member 24)
- TP63 (tumor protein p63)
- WNT10A (Wnt family member 10A)
- WNT7A (Wnt family member 7A)
- ZBTB20 (zinc finger and BTB domain containing 20)

Link: https://www.disgenet.org/browser/0/1/0/C0265998
